Organism: Homo sapiens
Source: miEAA, miRPathDB GO Biological process mature

microRNAs (5):
hsa-miR-200b-3p, hsa-miR-448, hsa-miR-6881-5p, hsa-miR-27a-3p, hsa-miR-331-3p

microRNA set: actin filament polymerization
